Organism: Homo sapiens
Source: ChEA3 tissue library, liver
Content: genes co-expressed with the factor in samples of this tissue

Co-expressed genes (300):
HSP90B1, OTX2, RCBTB1, PLEKHH1, IHH, LAMA1, PDIA6, PDIA4, SLC1A3, HSPA5, COL4A6, PDIA3, HNRNPA1P27, CXCL17, MS4A18, RP11-420K14.1, RPRM, PRSS46P, MAGED4B, CRELD1, MOSPD1, HYOU1, MANF, S100A13, FLRT3,
COL4A5, DNAJB11, PGF, AK4, HS6ST2, NR6A1, TSPYL2, SPINK1, AC226119.4, ZNF558, AFP, ZNF761, SMARCA1, GPC3, TBC1D3K, NRDC, OFD1, MAGED1, TMEM50B, HNRNPA1P64, CLDN18, GGTLC5P, BCORL1, LGI4, SLC25A36,
ZMYM3, ATP2A2, OOSP2, DUSP13B, SPINT1, GGT3P, TRNP1, RAB15, MIA-RAB4B, CH17-248H7.2, ISX, CASK, HOOK3, SYTL5, ANAPC4, VN1R51P, H2AP, PKDCC, ZNF165, CRELD2, ZNF826P, MYO3A, ZSCAN12P1, OCLN, CTD-2503O16.1,
ZNF204P, ZDHHC9, OR8Q1P, ZNF223, GAS2L1P2, GOLM1, HMGB3P31, IGSF11, EBF4, TMED9, NAP1L4P1, PRDX4, AC013268.3, CEACAM19, TOP3B, CALR, DRAXINP1, UBQLN4, HERPUD1, ZNF614, MIS12, PHF8, ZG16, ESRP1, BIN1,
LCN9, RP11-417L14.1, SLC9A6, TCP11X2, OVOL2, ZBTB40, CAPRIN2, PARM1, AC078899.3, ZSCAN4, F11R, FLRT2, JADE3, AC087762.1, PTPRM, DOCK3, ERP44, STX3, FYRD1, ZNF211, NEDD4L, GJA1, ASXL1, KCND1, SOAT2,
XXBAC-BPG111L9.8, PRKCSH, DNAJC3, PDCL3P4, IGSF3, MERTK, TMEM41B, DDOST, BATF3, MSTO2P, MIER3, SALL4, NR0B1, RAB17, EPCAM, ZNF160, SEL1L, GANAB, FGB, RGPD6, OCRL, RFPL3, SLC9A7, TCEAL9, UBE2Q2,
MSTO1, CAPN12, CNOT11, SKP2, FAM9A, SSXP10, EDA, ZNF177, BRICD5, TNFRSF10B, CTD-2331H12.5, PWWP3B, TUT4, AFDN, KPNA3, STT3B, IGF2BP2, TMEM164, SEC31A, KLB, SOS1, NUDT9, SURF4, SIPA1L1, HEPH,
MARCKS, SYT6, GGA3, PPEF1, C5, CACNA1F, PGM3, STT3A, DDIT3, MEP1A, NEU1, FAM219B, EDA2R, SETD6P1, MYRFL, SLC35A2, ALPK3, RCC2P6, ZNF432, MAP3K15, PRPF39, CRIPTOP7, CAPN14, SEMA6A, ACSL4,
CBX3P6, RPN2, KDM5C, NUCB1, NT5C2, FAM163A, WSB1, RP5-1187M17.10, TBL1X, CACHD1, IL37, PDIA5, MOV10, RADX, P2RY6, ERMP1, MOGS, ASRGL1, NFRKB, CLSTN3, CYMP, ATP9A, CTPS2, YTHDC1, CDX2,
ERP29, PVR, ALOX15B, SCMH1, SLC7A6, NCAPD2P1, CYP4F25P, CNKSR1, CANX, RP3-407E4.2, CTSV, CLEC18C, MRPL18, CPT1B, STK39, CDH2, ENTREP2, TRPV6, LHFPL2, SLC29A2, RP11-560L11.1, REEP1, C1QL2, PI4KAP2, AKAP17A,
MORF4L2, RPS6KA3, PPP4R3A, SLC39A7, AK4P1, VANGL2, ZSWIM5P2, ENPP7P11, UNC93A, ZNF391, MBD1, RGL3, C1orf116, TFCP2L1, DCAF5, KLHL1, RP11-404K5.1, RP11-134F2.8, PLXNA3, FKBP11, ZRANB3, RP11-114H24.2, GULP1, GGTLC3, OSBPL2,
GATA4, CD3D, CDS1, ZNF189, WASH6P, AC012501.3, RP11-312J18.7, RP11-599B13.9, TOP6BL, SI, FAM174B, MAP3K9, GBF1, FOXA1, BNIP3P18, DNASE1, NECTIN2, LL0XNC01-131B10.2, C20orf202, GRIP1, FMOD, ABCA7, CGN, APBB1, NSUN7

Transcription factor: RFX6 (regulatory factor X6)
